# immunoglobulin receptor binding

Organism: Danio rerio
Source: Gene Ontology annotations
Aspect: molecular function
Evidence codes: IBA biological aspect of ancestor

Binding to one or more specific sites on an immunoglobulin receptor molecule.

Genes annotated directly (1):
- si:ch211-180a12.2 (si:ch211-180a12.2): enables, IBA

Identifier: GO:0034987
Parent terms: is a signaling receptor binding
